NONMMUG030463
Mus musculus, miEAA, NPInter mature

microRNAs (2):
- mmu-miR-1192
- mmu-miR-495-3p
